Mowat-Wilson syndrome
Mus musculus, Rat Genome Database disease ontology annotations

A syndrome characterized by distinctive facial features, intellectual disability, delayed development, Hirschsprung disease and has material basis in de novo heterozygous mutation in the ZEB2 gene on chromosome 2q22.

Identifier: DOID:0060485
Synonyms: Hirschsprung disease mental retardation syndrome; microcephaly, mental retardation, and distinct facial featrues, with or without Hirschprung disease; microcephaly, mental retardation, and distinct facial features, with or without Hirschsprung disease; MOWS; ZEB2-RELATED CONDITION
Parent terms: is a autosomal dominant disease; is a Hirschsprung's disease; is a intellectual disability; is a microcephaly; is a syndrome; is a Facies
Evidence codes: IAGP association of genotype and phenotype; ISO sequence orthology

Genes annotated directly (2):
- Zeb2 (zinc finger E-box binding homeobox 2): IAGP from MouseDO; ISO from OMIM; ISO from ClinVar PMID:11448942; 1 more
- Adnp (activity-dependent neuroprotective protein): ISO from ClinVar PMID:25741868
